monophasic
Homo sapiens, Harmonizome dataset GeneRIF Biological Term Annotations

Set type: biological term
Association: gene-biological term associations from literature-supported statements describing functions of genes
Measurement: association by literature curation

Genes (7):
FXYD5, MLH1, PTEN, RASSF1, SNAI1, SNAI2, SS18
